Organism: Mus musculus
Source: Enrichr library KOMP2 Mouse Phenotypes 2022
Set type: genes associated with a phenotype
Resource: https://www.mousephenotype.org/

Genes (127):
A1cf, Actr8, Ajap1, Atrip, Bach1, Baz2a, Bbs10, Bbs7, Brms1, C9, Cacna2d3, Camkmt, Camsap3, Carf, Cast, Cbx6, Ccdc18, Cd84, Cdca5, Cdh23, Cdh4, Ceacam16, Cep295nl, Cers5, Chn1,
Cldn19, Coq6, Cyb5d1, Cyb5d2, Cybc1, Dcx, Dhx30, Dipk1a, Dlg4, Dnajb12, Dnajc14, Dntt, Dpy30, Duoxa2, Elk4, Elof1, Entpd1, Ermp1, Exoc4, Fam161a, Fam185a, Fam53b, Fbxo7, Fdxacb1, Gad2,
Gimap6, Gjd4, Gmfg, Gmnc, Gys2, Herc1, Hsf2, Htr1f, Htr7, Ifnl3, Il24, Irf8, Itga8, Jam2, Kif1b, Krt77, Lsm1, Macir, Mdk, Moxd1, Mrps25, Mybbp1a, Myl12b, Myo7a, Myo7b,
Nacad, Ncald, Ndfip2, Ndufs1, Ndufs3, Nfatc4, Nmrk2, Nr1i2, Pcsk4, Pnmt, Prdm8, Prep, Rab20, Rab40c, Rab5a, Resp18, Rnf10, Rnf25, Rps6kl1, Rxfp2, Scel, Sdha, Sesn3, Sik3, Slc1a1,
Slc24a5, Slc29a3, Slc6a3, Smoc2, Snapin, Sorbs2, Sox18, Sptssa, Syce1l, Syn3, Tbc1d4, Tenm4, Tex101, Timm22, Tmprss15, Trappc9, Trarg1, Ube2m, Ulk3, Ush1c, Usp15, Vsig4, Wdr47, Wdr62, Ydjc,
Zbtb32, Zbtb4

Gene list: Increased Circulating Sodium Level (MP:0005633)
